Gene list: Class B GPCRs (secretin family receptors)
Species: Homo sapiens
Database: Enrichr library BioPlanet 2019
Set type: genes taking part in a curated pathway
Resource: https://tripod.nih.gov/bioplanet/

Genes (95):
- FZD4 (frizzled class receptor 4)
- WNT9A (Wnt family member 9A)
- CALCR (calcitonin receptor)
- CALCA (calcitonin related polypeptide alpha)
- FZD2 (frizzled class receptor 2)
- WNT2 (Wnt family member 2)
- WNT8B (Wnt family member 8B)
- ADCYAP1 (adenylate cyclase activating polypeptide 1)
- PTCH2 (patched 2)
- FZD3 (frizzled class receptor 3)
- GHRH (growth hormone releasing hormone)
- VIPR1 (vasoactive intestinal peptide receptor 1)
- GNB5 (G protein subunit beta 5)
- WNT3A (Wnt family member 3A)
- WNT4 (Wnt family member 4)
- CRHR1 (corticotropin releasing hormone receptor 1)
- VIP (vasoactive intestinal peptide)
- GNGT2 (G protein subunit gamma transducin 2)
- WNT16 (Wnt family member 16)
- FZD6 (frizzled class receptor 6)
- FZD1 (frizzled class receptor 1)
- GNB4 (G protein subunit beta 4)
- PTH2 (parathyroid hormone 2)
- ADGRL1 (adhesion G protein-coupled receptor L1)
- GNG7 (G protein subunit gamma 7)
- PTCH1 (patched 1)
- RAMP2 (receptor activity modifying protein 2)
- WNT5A (Wnt family member 5A)
- PTHLH (parathyroid hormone like hormone)
- GNG2 (G protein subunit gamma 2)
- SCTR (secretin receptor)
- GNB2 (G protein subunit beta 2)
- PTH1R (parathyroid hormone 1 receptor)
- ADGRE5 (adhesion G protein-coupled receptor E5)
- WNT8A (Wnt family member 8A)
- CRH (corticotropin releasing hormone)
- GIPR (gastric inhibitory polypeptide receptor)
- WNT6 (Wnt family member 6)
- GNG10 (G protein subunit gamma 10)
- ADGRL3 (adhesion G protein-coupled receptor L3)
- GNG12 (G protein subunit gamma 12)
- GNG4 (G protein subunit gamma 4)
- GNGT1 (G protein subunit gamma transducin 1)
- ADGRL2 (adhesion G protein-coupled receptor L2)
- ADGRE3 (adhesion G protein-coupled receptor E3)
- CALCB (calcitonin related polypeptide beta)
- WNT7A (Wnt family member 7A)
- WNT10B (Wnt family member 10B)
- FZD7 (frizzled class receptor 7)
- FZD9 (frizzled class receptor 9)
- DHH (desert hedgehog signaling molecule)
- GNG3 (G protein subunit gamma 3)
- PTH2R (parathyroid hormone 2 receptor)
- GNG5 (G protein subunit gamma 5)
- GLP2R (glucagon like peptide 2 receptor)
- RAMP1 (receptor activity modifying protein 1)
- GHRHR (growth hormone releasing hormone receptor)
- ADGRL4 (adhesion G protein-coupled receptor L4)
- GNAS (GNAS complex locus)
- GNG11 (G protein subunit gamma 11)
- ADGRG2 (adhesion G protein-coupled receptor G2)
- ADM (adrenomedullin)
- ADGRE2 (adhesion G protein-coupled receptor E2)
- FZD5 (frizzled class receptor 5)
- IAPP (islet amyloid polypeptide)
- GIP (gastric inhibitory polypeptide)
- CALCRL (calcitonin receptor like receptor)
- WNT1 (Wnt family member 1)
- FZD8 (frizzled class receptor 8)
- VIPR2 (vasoactive intestinal peptide receptor 2)
- SCT (secretin)
- WNT2B (Wnt family member 2B)
- GLP1R (glucagon like peptide 1 receptor)
- WNT7B (Wnt family member 7B)
- FZD10 (frizzled class receptor 10)
- CRHR2 (corticotropin releasing hormone receptor 2)
- WNT3 (Wnt family member 3)
- ADGRE1 (adhesion G protein-coupled receptor E1)
- CD55 (CD55 molecule (Cromer blood group))
- RAMP3 (receptor activity modifying protein 3)
- GNB1 (G protein subunit beta 1)
- GCG (glucagon)
- GNG13 (G protein subunit gamma 13)
- WNT11 (Wnt family member 11)
- SHH (sonic hedgehog signaling molecule)
- WNT10A (Wnt family member 10A)
- GCGR (glucagon receptor)
- ADCYAP1R1 (ADCYAP receptor type I)
- PTH (parathyroid hormone)
- IHH (Indian hedgehog signaling molecule)
- WNT9B (Wnt family member 9B)
- ADM2 (adrenomedullin 2)
- SMO (smoothened, frizzled class receptor)
- GNB3 (G protein subunit beta 3)
- GNG8 (G protein subunit gamma 8)
